Organism: Homo sapiens
Source: Harmonizome dataset JASPAR Predicted Human Transcription Factor Targets 2025
Set type: transcription factor
Association: target gene-transcription factor associations predicted using known transcription factor binding site motifs
Measurement: association by computational motif search

Genes (2500):
LMNB2, KMT5B, LRIG1, PNCK, CHD6, PANX2, DNMT3A, LOC102724428, BRD4, NFATC1, EPB41L4B, CERS1, SLC25A6, CNKSR3, KLHL21, PXDN, B4GALNT4, RNPC3, DPEP3, TMEM129, ANKRD44, AGPAT3, TCF3, MAFG, ASMTL,
JAG2, H4C15, ZNF787, WNT4, ANKMY1, MAP3K9, NCAPD3, NOTCH1, RPL15, TXNDC5, ENTREP2, PRICKLE1, ZNF367, SHANK3, GTPBP6, SEMA6B, RPH3AL, ADRA2C, TBCD, SHANK2, ADCY9, POU3F1, DOK7, BEX2, SUMO2,
GPR153, RNF212, PTBP3, TTLL12, CREBBP, ZBTB7A, PPP3CA, RBFA, ELF2, GPC1, TMEM271, SH3PXD2B, SHC2, RASGRP2, ANKRD11, RAPGEF1, GPRIN1, FBN3, LONP1, ARHGAP39, FAM171A1, KCNJ4, WIZ, KCNQ2, HTR1D,
LRRC75A, GRID1, PIEZO1, OTUD7A, USP12, ARL4C, NOTCH2NLB, PEAK3, AMFR, FAM174C, PMEPA1, JAZF1, NKX6-2, ZMYND19, GRB10, LGR4, RORA, PPP4R1, SLC75A1, SPG7, LRFN1, ZNF236, KCTD12, CELSR3, KLF16,
SYT7, H3C7, GNAQ, CCNQ, PPHLN1, ADCY8, CCDC85C, KANSL1, SHANK1, BEGAIN, FAM171A2, L1CAM, CDH2, TSTD1, LAMA1, PLAGL1, DIRAS1, CACNA1H, ANKS6, POLK, POGZ, CDK4, YAF2, PACSIN2, CORIN,
KCNQ3, RCAN2, MMP28, MTCL2, SLC25A23, SLC12A7, TUBGCP2, ASPNAT, SS18L1, TAF5L, PKD1, FLRT1, PPP1R9B, REPS1, KCNH2, VEZF1, CYRIA, MCTP1, DCAF5, DHRSX, NPTXR, PITPNM2, MNX1, CEP72, METRN,
LPIN2, DCHS1, FKBP8, PAXIP1, NRBP2, ANKRD13B, SYDE2, GATD1, JAK1, PEAK1, AFAP1, GINS1, ABHD12, GNG4, NLRP3, NBPF10, NUP210, FGF3, CARD10, ZCCHC24, PDGFA, SCAF4, RASGEF1C, CCNI, UBE2S,
BRD1, GSC2, KRTAP5-11, GRIK4, H3C13, TMEM132B, MAP3K15, SEL1L3, SPDYE10, CFAP99, FGFR3, DUSP4, NFYB, PUSL1, ZNF598, NPW, CRTAC1, SLC39A13-AS1, IFT25, MEX3D, HNRNPA2B1, DRC4, RNF126, NCAPH2, PLEKHA7,
INPP5A, PIP5K1C, UBE2M, NOL4L, ADD2, ABR, GAB2, UBE2Q1, MAEL, SLC4A11, RPS6KA5, KMT2C, RELN, NR3C2, PLAG1, COA8, PURB, MAFA, KCNH8, ADA, MTA3, EML5, TRPV4, PITPNA, CLIP1,
CMIP, KDELR2, WDR81, CRLF1, CDON, SLC15A4, RRBP1, SOX7, HNRNPC, ABL2, PDS5A, DEXI, CYTH1, PTPRN2, AK8, SLC9D1, C1QTNF5, CT45A8, TMUB1, UBTD2, RNF216, MTRR, BRF1, ATXN1, RADIL,
SLC35D3, FAM193A, CHKB, AKAP8, KCNG3, RBM24, USP48, TMTC4, GAS1, ITPK1, USP6NL, LHX4, ANHX, NRXN2, TCEA2, ZBED1, HNRNPU, NR2F6, ADCY6, CYB561, PNMA3, PRRT4, URB2, ING3, IMMP2L,
PRDM10, CDC42EP5, ETF1, GSAP, DUSP7, XYLT1, ELL, PRR18, GAS7, MARCKSL1, MEAF6, CCNE2, MYO1E, CD24, NRCAM, ILDR2, PDLIM1, RGS9BP, TBC1D20, TMEM54, SH3BP4, IFFO2, CD99, HACD1, NHSL3,
EFNA2, WNT6, TTC7B, TXNRD2, CBX2, GALNT9, PHIP, NCOA3, RNF166, CTU2, CCDC102A, SAMD4A, ZNF16, GAREM1, SCO2, LONRF1, PLA2R1, STKLD1, RPUSD1, DAGLB, PCDHA4, TMEM59L, SLC25A37, BEND7, ICMT,
CLSTN1, TSEN34, RGS11, ZBTB2, ARHGAP21, CEP43, RICTOR, KYAT1, VWCE, RAPH1, FNBP1, INSR, RBM15, PLCXD1, ASAP3, KIF21A, LRRC32, CBLN1, MRPL41, ZSWIM9, NETO2, KMT2B, LY6H, FEM1C, PTPN3,
PALM2AKAP2, CDH22, MPC1, NME3, BARX1, MAP6D1, LRRC42, BCL11B, HELZ2, FARP2, HDGFL3, DIPK1B, BNC1, PRKCA, MAP1LC3B, ZNF329, ARHGAP32, CARS1, VAV2, SDC3, ZDHHC11B, RCOR1, TMEM229A, TRPC3, VIPR2,
PRR20E, METRNL, AK3, RPS6KA3, SLC43A2, PXMP2, PDZD4, UBL4A, CCDC88C, FBXL3, TCERG1L, EZH2, DPEP2, MIA3, DNMT1, NTAN1, S1PR2, ADCY5, LCORL, B3GAT1, SLC35B2, CORO2A, RALGDS, MAZ, B4GAT1,
SPIRE1, PLXNB2, TMEM215, RAB6B, SDC1, LRP11, WASHC1, DALRD3, PSMG2, ABO, FOXO6, WNT11, UXS1, DBNDD1, AP3D1, DYNC1LI2, ADAMTS16, HCN4, ICA1, TIGD5, CYP27C1, FSTL3, TMEM150C, HS1BP3, NXPH4,
CREB3L4, AQP5, SRMS, LARP4B, SPPL3, COX6A2, TBC1D2B, SH2D7, MBOAT2, USP32, PURG, WRN, NFKBIA, RNF103-CHMP3, NUP153, SLC2A4RG, TOLLIP, CCND2, PARD6G, USF2, LMF1, CHRM4, RAB40B, GPR161, FLT4,
FBXL16, ZFTRAF1, DYNLT2B, ARHGEF3, MAP3K5, R3HDM2, AIFM3, BRD3, PRXL2B, LPAR1, UFSP1, SLC12A8, MAPK8IP2, SYNDIG1L, CAMK2G, COPZ2, ABCA2, NONO, SULT4A1, RAD21L1, PKMYT1, ADIPOR1, VMA12, NT5DC3, FAM135B,
TWIST1, ABCC4, TFAP2C, SLC24A4, DCUN1D2, TMEM161A, CDYL2, DDTL, GALNTL6, RCAN1, SYN3, PIP4K2B, PLPP2, CASKIN1, ISYNA1, NANOS1, TRPM4, RELL1, CTDSPL, ANKRD50, NUCKS1, TMPPE, GLB1, OPRK1, SNTG2,
SOCS1, SHE, SHTN1, PRKCE, KPNA1, EEA1, TTLL11, IRX1, CBX6, CPNE7, ZNF319, RBFOX3, MELTF, IFNGR2, CDKN1C, H2AZ1, TBC1D24, KHSRP, SLC4A7, VWA1, SMAD9, ZFYVE28, EZR, SMIM10L2B, ELAVL1,
ADI1, REEP5, TLE5, ANKRD34B, MED26, SIAH2, FSTL1, DOCK6, UBE2G1, PNMA6E, HSPG2, DOCK9, POU6F1, EPB41L3, NRTN, AUTS2, CSNK1D, RFPL3, ARID4B, ECPAS, ACSL1, MYCL, KCNH3, PRR36, CSK,
SSBP2, PBX3, ZBTB46, NUTM2E, PIP4K2A, FBXO36, GDF7, TMC4, LSM14B, TPPP, CSNK2A2, FMNL3, NR6A1, ZBTB18, NBPF1, ZNF316, PHF2, MADCAM1, CHN1, SLC25A22, SOX1, BMP8B, CERK, ID4, MYORG,
NATD1, LRRC27, TSPAN7, LOXL4, SYNE3, DGKE, POLGARF, UBE2N, NAT14, CREG2, LGI2, WIPF1, CERT1, PKP3, PHF23, FGFR2, C2CD2, COL23A1, PATZ1, SMAD2, ZBED4, SHB, ZNF860, CCDC93, PPP2R3B,
LARP6, ATP5PD, PYGB, NOTCH3, NPTX2, VSTM4, MAN1A1, VPS9D1, VOPP1, AGTPBP1, EEIG1, GIGYF1, PPP1R14B, GFI1, MAPK12, IQSEC1, CTNND2, GRIN2C, PER3, STAC2, AGRN, PITPNM3, FLT1, AKAP17A, SHOX,
DDX51, NOC4L, TGFBRAP1, MCRIP1, GREB1L, TMIE, ADAMTS20, CTXN1, LYNX1, DHDDS, CHKA, STAU2, SLC66A2, HMGN1, SHROOM1, SH3GL1, SURF4, LYNX1-SLURP2, POLDIP2, SLC17A7, PRPSAP1, HELZ, ZNF629, VPS26B, ATP6V1E2,
TOX3, MN1, ZFAT, SLC9A3, ASPH, RGS17, EHMT2, FAM246A, AFAP1L2, LRRFIP1, SOX18, STX2, NRAS, ADGRA3, NGB, STRBP, CLPTM1L, PPM1M, SOX8, UNC13D, MLEC, SMIM1, MZT2A, KCNB2, CBFA2T3,
CHSY1, SYNRG, FBN1, ELFN1, CLPX, MTA2, ZFAND4, IL15RA, SNTA1, COMMD3-BMI1, TNFRSF25, NPTX1, VDAC1, SERPINB9, COBL, KCNK12, GET4, ALG1, SLC25A2, EMILIN3, SP7, B3GALT1, SLC39A3, CLTB, ROGDI,
WNT3A, DPY19L1, NKIRAS1, ZNF517, SPPL2A, SCAF1, RNF39, CSNK1G2, ANKRD28, ZNF200, ADAMTS8, INHBB, TXNL4A, STX1A, SACK1H, BAZ1A, LAD1, PSMA7, RASGEF1A, PHYKPL, KLF15, TAF9, AK6, GNG12, ZNF124,
CHML, TSNARE1, ZFR, ATP2B3, DUSP8, ADAP1, GABBR2, NKX2-4, ZNF768, PLPPR3, CHCHD7, PHPT1, HDDC3, HES6, LMBR1, ZFR2, STRN3, FXR2, MAPK9, NKAIN1, ZNF496, GINS4, HS6ST1, USP24, AEBP1,
PPP1R13B, PROC, CAMSAP1, NYAP1, FADS6, MACROD1, FIGNL2, CDKN2D, TUBGCP5, RNF157, CENPV, TLX2, TYSND1, SLC6A9, LRRC4B, MSI1, ZFTA, FOXA2, PAIP1, TLE2, NDUFAB1, SEPHS1, DPY19L2, STAT3, MPP3,
ZCCHC14, SORCS3, LIN7A, HSF5, PITX3, GNL1, COL18A1, ABCD1, ADGRB3, LOC102724560, GSTT2, TTC28, UBE2J2, DENND1A, RNASEH1, GSE1, CPNE2, ADCYAP1R1, SLC15A1, PGP, MAP3K10, PTF1A, DGKI, INSYN1, ARHGAP35,
DAPK3, ZNF746, DCBLD2, NCOR2, SPTBN1, KDM5B, BICD2, PGBD5, LATS2, TMEM65, HMG20A, KCNK9, SBNO1, ZFPM1, PSD2, RNASET2, CLCF1, PPP4R3A, MLLT3, MTLN, GLIS1, FOXD2, ADCY7, AFDN, TNNI3,
MED13L, PITX1, STK10, LRRC41, STK39, ABCB10, KLHL26, KCNJ11, SMKR1, FBRSL1, ELAVL3, ADAM23, ATP5F1D, DUS1L, SP3, LAGE3, SFMBT1, NACC2, FOXO1, ELL2, DOCK10, DTNB, SALL1, CUEDC1, MYO5B,
USP22, ENO1, AP1S3, CDC42EP4, BOLA3, KATNAL2, IL11, ADAMTS2, PPM1H, ZNF605, CHFR, ERFE, FGFR1, IGF1R, SYCP2, LRP12, HCST, IRX3, POFUT2, FGD5, TMEM250, ZNF395, NUMA1, ATG4B, THAP4,
RAB3B, TOX2, NPIPA2, CYTH3, WNT7B, ELFN2, KCTD7, DHRS13, SHISA7, KCNK13, FLOT1, SCRT1, ALS2CL, HRH3, NUAK1, REXO1, RASGRF1, SNAP91, PHC2, POLR1D, PCBP3, SHISA8, RYK, SETD2, CHTF8,
DERPC, MED15, ADSS1, PAOX, TEX28, TKTL1, LRRC23, GJA3, ARHGEF11, PTPN21, ZNF593, MASP2, TMEM158, NPPC, B3GNT9, FXYD7, SMCO4, PPP1R3G, RTN4RL1, GFOD1, ANKRD9, GRIN2A, UPP2, CFAP90, GGACT,
BRD10, TARBP1, HYOU1, SFTPA2, AGPAT2, TGIF2-RAB5IF, BMP2K, HDAC9, TMEM41B, ZBTB39, EEF1D, SLCO5A1, BRSK2, AUH, TIMCC, ZNF511-PRAP1, SLC12A4, PABPC1, WASF2, TMEM121B, ASAP1, ARL8A, ABLIM2, UBXN6, ZNF644,
POLE, TNFRSF4, NT5C3A, PRSS8, ARFRP1, RELA, YWHAG, SLC26A1, C1QL3, UNKL, WDR1, CAMTA2, ZNF792, TVP23C-CDRT4, TELO2, CASP3, INPP5E, ARHGAP12, THAP8, JAKMIP1, RBBP7, NKX3-2, MEMO1, SMIM29, PPIP5K1,
DOCK8, DPF3, SEMA5A, EFS, PRKCZ, NTN4, EPB41L2, GATA5, MICALL2, ARFGEF3, NR2C2, CXXC1, ELOB, KDF1, PGM2L1, PHLDA3, DSCAM, IQSEC2, KIF3C, MTCL1, MYO19, ANKLE2, HID1, GSPT1, P2RX2,
IRX4, FAM181B, DNM1, MTSS2, DPYSL4, SAP25, NMT2, MYL9, BMP2, IGFBP7, CDK9, QTMAN, GRHL1, CPSF1, BAIAP2, HECW2, SERINC5, SLC29A2, LY75-CD302, DLGAP3, MMP11, MKRN1, CACNA2D2, IQANK1, CBX4,
SLC7A4, MYO9A, LEMD2, PEMT, LRP5, FZD8, MSL1, RFNG, YRDC, HACE1, ASTN2, PLCD1, EPHA6, EGLN3, CDK20, DLGAP2, SMG1, SH3RF1, TFAP4, INSYN2A, TNFSF4, TMSB15C, GNPDA1, FBXL14, NHLRC1,
SHISA6, USF3, CNN3, TBC1D9B, WHRN, N4BP2, KMT2A, SFRP1, SLC6A3, UNC13A, TEAD4, TMEM243, CCDC40, KPNA4, ADRA1D, NELL1, TP53BP2, PHACTR3, DACT3, OLFM2, UTF1, FAM78A, JOSD1, NCS1, CACNB1,
PPP1R1A, SOX11, PLCH1, SMURF1, AURKAIP1, NRG3, UQCC5, DENND2D, STN1, TEX22, TMED7-TICAM2, WTIP, MAP2K2, PLCB3, MAD2L2, DOP1B, VEGFC, STRN4, PIEZO2, HCRTR1, SCMH1, TMEM179B, GIT1, TRAM1, RNF208,
PRELID1, RAB24, ZNF777, KCNK5, CHST1, UCMA, OGDHL, GCNT4, HSF1, ZDHHC18, BAG5, SLC22A23, HDAC4, SLC6A4, SERPINE2, FXYD5, PRPH2, FDFT1, DACT2, IRS2, FNIP2, ATL2, SEPTIN1, TCF24, NALF1,
RHOBTB1, GSDME, IGSF9B, ALKBH2, FRMD4B, GRK1, MYO10, ZNF808, TRAM2, PRDM12, ELOVL7, BCL7B, ERO1A, PYCR3, CDC42BPG, ABCC8, IRF2BP2, SLC24A3, SPIDR, ATXN2L, CAPZB, KL, HNRNPA0, MCOLN3, CUX1,
MRPS26, SLC2A13, RRS1, ZHX1, TMEM18, RIMKLA, MBOAT7, LNX1, SDK1, FYN, MRGBP, DLG5, CIMIP3, BRCC3, TSPAN14, MAP3K12, MRPL40, IRF6, CADPS, TLCD4-RWDD3, PTCH1, TXNDC16, IGDCC3, SCUBE1, NIN,
RFTN1, DMXL2, EPHA8, GMPPA, TTC39A, SGMS1, ZNF653, ANKRD60, UNC79, BTBD7, RSPO3, ARHGAP20, ST20-MTHFS, PPP2R2D, INTS12, ENAH, STUB1, NOXA1, RAB11FIP1, SYT2, PCGF3, IZUMO4, TMEM237, EPHB4, DGAT1,
ACSF2, SPATA17, KIAA0319L, TNFRSF14, FRRS1L, PPM1K, PRSS12, AP5B1, OBSCN, LRP8, FOSL2, LRRC45, SNED1, LTBP3, MAP7, PIGP, AGO2, CT45A7, ADGRB1, CDC42BPB, SPAG9, EPPK1, COX20, SEC14L3, CDHR1,
TRIM33, ADAMTSL5, ITGA9, KLF13, ARMC6, TDRD10, LGI3, GPR135, KCTD11, IWS1, PDIA2, SMAD7, DNLZ, NAGPA, OMA1, DNAAF3, KCND3, COL2A1, CKB, SCX, KRTAP10-11, DIPK1C, LILRA6, COXFA4L2, SLIT3,
KCTD1, TCF20, IFITM5, SIK3, HACD2, AIDA, DYNLL1, HTR6, CTDP1, KCNMA1, RBFOX2, CXCL16, R3HDM4, ARL5A, SLC60A1, SLC7A1, FAM89A, TCFL5, HOMER3, FRMPD1, LMX1B, TNFRSF18, POGLUT3, L3MBTL4, RHOC,
SLCO4A1, SLC41A2, TAF10, COMMD7, CELF5, SZRD1, SAMD11, CAMKV, COPS7B, SEMA3B, BCL2, RP9, BBS9, SLC30A2, B4GALT6, ZBTB12, NTAQ1, WDR62, TFPI2, FOXL3, C2CD4C, EGFL7, SAMD10, SIM2, PARP12,
INCA1, ANKRD33B, PHETA1, TALDO1, NHERF1, PWWP2B, CDK17, SLC26A5, FLII, FNDC10, UBALD1, ACHE, MAP4K3, FBXO30, NMNAT3, CSGALNACT1, CSTB, LPAR2, SYNCRIP, SAP130, TMEM170A, C1QL1, SLC9A7, LDB2, MANSC1,
IGF2R, SCT, PELI1, CARD11, POLRMT, PKDCC, WDSUB1, TTC13, ARV1, TMEM178B, ST6GAL2, SELENON, ALK, PRR5-ARHGAP8, TEDC2, PSMB10, ITGA5, GRIK3, HCN1, KRT9, ZNF512B, PALM, CHCHD10, EEFSEC, GNG7,
GPR173, PCIF1, SHROOM2, CASTOR1, GOLM1, LIN9, BRD7, SH3BP1, DYRK3, TTC7A, BTBD1, ADGRL1, AK7, WWC2, BMPR2, CAVIN3, PARD3, DCLK3, IDUA, GBX1, EEF1A2, TMEM35B, SGSH, P4HA3, IRS1,
POTEF, STX6, TSPY10, RTN1, PAQR7, GALE, CDAN1, PNMA6A, ZNF503, COL5A3, HDAC5, FOXP1, MYOCD, TLN1, AJAP1, PRDM4, KLK6, TRAPPC14, H2AX, KIF26B, DIPK1A, C1QL2, TRMT61A, EMC3, BCOR,
KIF13A, GDPD5, ABCA3, ANO1, AKT2, CACNA1G, TMEM52, RAB35, LPCAT4, NRG2, GJA4, HECTD1, PPP1CC, PPP1R14A, EBF3, LKAAEAR1, ANK1, ZBTB22, KLF10, TSEN54, SVIL, CD63, NHSL1, COX19, TJP1,
TIRAP, SLC49A3, ASAP2, PPM1G, SSH3, CD99L2, AKT3, CABP1, NPLOC4, SERTAD3, NOMO2, RAPGEF5, CCND1, CNIH2, SLC52A2, VPS13C, LRIG3, SUSD1, BCORL1, FECH, FCHSD2, KCNS2, TRIM47, SOBP, FBXW7,
TSPAN31, CCDC194, SH3KBP1, ANXA5, DSC3, RRAGD, LMTK1, AXIN2, DZIP1L, STAU1, ANKRD63, PHF21B, GADD45B, LRRC4, RAB22A, OCA2, PIKFYVE, TOP2B, NINJ1, NAP1L4, ETV3, TBC1D10A, CACNB2, SYNJ1, NIT1,
PFDN2, NCKIPSD, AHCTF1, A4GALT, RGS19, OPRL1, GAL3ST3, CRACDL, ATXN10, KIAA0319, PRICKLE4, VGLL3, CDK19, SALL3, KIF5B, IRF2, NCOA2, TMEM240, CACNA2D3, CDK6, ZDHHC14, TWF2, ELOVL2, EEF1AKMT2, DNAAF9,
ZNF32, CCDC169-SOHLH2, ANO10, MAP6, SIX5, BHLHE23, DPCD, KIAA0930, SNX33, ARHGEF40, FAM53B, GOLT1A, RIPOR3, FOXK1, DDHD1, USP28, TLCD2, GLP1R, NOVA2, ATAD3A, PLD2, ITGB1BP1, CPSF3, KCNE3, CERS6,
ZDHHC20, SLC25A1, SYNJ2, KIF17, CCDC92B, EMC6, TAX1BP3, PKN2, ZNF652, NOP14, GRK4, PTTG1IP, BARHL1, KDM7A, PDE7A, WDR59, GTPBP10, SBK2, TSPAN9, CHD1, CTNNAL1, GNPTG, ZIC2, IRX2, WDR86,
SLC18A2, MORC4, HES4, ACTN1, HBA1, HBA2, RCC2, SYT3, NID1, TENT5A, WNT7A, POLR2D, KCNA3, TBX18, MZT2B, FOXJ3, ANKRD16, NR0B1, ZDHHC17, PGGHG, RELB, ADAM11, BLACAT1, SPATA2L, FOXL2,
GALNT10, TMCC3, CFAP46, FZD9, BCLAF3, TRIM3, NKAIN4, ARFGAP1, FOXP4, SLC7A14, ITSN2, GCH1, TEX38, USP36, DLGAP4, PDIA4, EMX1, DECR2, F8A3, HNRNPF, FST, RGS2, CNTN4, NKAIN2, ENTPD5,
BBOF1, ARHGDIA, EEF2, TAMALIN, SMARCD2, CEP170B, MAGEA9B, RAB11FIP3, KCNA7, USP25, KIAA2013, CTDSP2, ZNF318, DGCR6L, PRKAA2, PLPP3, IER2, STX10, SLC1A2, FANCA, NELFB, STRADA, GUSB, LIF, EML3,
MACO1, CFAP97, KREMEN1, NMU, CPEB2, ERO1B, EDIL3, SP4, ULK2, CEBPD, ZNF335, PPDPF, MYO1D, CMC4, CLASP1, LMF2, ADAMTS14, UBTF, CIZ1, FAM219B, H1-0, PYGO1, LTB4R, CIDEB, SMIM44,
WIPI1, EPB41L4A, ANKRD27, NCOA6, MAFK, NEDD4L, SOAT2, DDN, DIDO1, NOXO1, CELSR1, TTC3, PLEKHA2, ITGB2, ENTPD2, EFNB2, ACSL6, FAM217B, SLC7A5, BCL11A, APOB, CCDC184, DGCR8, RIPK4, MYO18A,
H2AC11, RABL6, UBQLN4, COLEC12, BACH2, GRB2, LAMC1, STK4, TIPE1, TCAF2, ATP8A1, COL4A1, DMWD, NBPF14, PHF13, PNMA1, RTKN, CBX3, IL6ST-DT, CAMK1D, POMGNT2, HLA-C, RILPL1, KIAA1614, MMS19,
HS3ST6, IFT46, LRATD2, MCF2L, SLC41A1, CTSZ, RGS10, C1D, SLC17A5, STK25, JMJD6, SFTPC, SIVA1, SUGP2, SLAIN1, TSSK3, TRIM46, POTEB3, MED16, RNASE12, PABPC4, PYGM, RPN1, YIPF2, PROCA1,
HHIP, MTDH, NR2E1, ZNF521, PRODH, RNF19B, MOB3B, RSBN1, PTPRS, NSMAF, TSHZ3, CNIH3, ING5, PRR12, BOLA2B, BRD9, TRIP13, PFN1, BIRC5, DNPEP, CABP2, OAT, CENPM, SMIM45, IRF2BPL,
TMEM135, SP5, SLC5A8, RPS2, TMEM86B, MANEAL, TERT, ICAM5, ZNF704, CDK2AP1, GIPC3, LHX3, NUBP2, MYBPC3, SKI, ODAD2, ZNF511, PRSS57, C1QTNF12, KRTAP9-1, DRD1, SLC16A14, RASGEF1B, FANK1, DHX32,
LRPAP1, GPC4, CGREF1, PMF1-BGLAP, CD300C, ZFAND2A, FAHD1, ITGB3BP, HSPA12A, KIF13B, SSTR4, PDF, RAMP3, KIF3A, RAD17, FBXL13, USP13, RNF187, LPCAT3, BAMBI, TDRP, HOXA4, AHDC1, ICOSLG, PXDC1,
BCKDK, LAMA5, AANAT, ST8SIA6, TTC9B, STK32C, SOS2, ZNF362, COLGALT2, BTC, EPHA2, CMTM4, SORT1, THAP12, GVQW3, PROM1, NDUFB10, UBE2O, NEDD4, CAMK1, PCSK7, SOCS3, HECTD4, DNAJC21, TUBB2A,
MUC5B, SPTAN1, FAXC, MBD1, CYFIP1, MCFD2, MUC6, GOLGA8A, NUP50, JUND, TLE4, SPSB3, BICD1, POC1B-GALNT4, ZNF703, EBF4, MYZAP, FOXI2, PLA2G7, ARRB1, PIGZ, PFN3, NUAK2, SLC25A25, BAG1,
CPAMD8, KIF21B, TTLL9, ANPEP, APP, CHRND, CACNG8, NAA50, ATP6V1A, YY1, PLD5, EMD, IRAK1, TLE6, EGLN2, AP3M2, PUDP, ABTB2, GCSH, GALK1, FBXO42, CDC50B, PPP6R1, ALG12, ITGA4,
GPSM1, STXBP6, BMP7, OTUD4, GPR143, ITPR2, PHOSPHO1, SPIB, CDPF1, RRP1B, INS-IGF2, INS, ANKRD13D, ALPK3, TMEM88, POLR1A, FGD1, SIRPA, SYBU, TMTC1, HOXD10, IRF3, LLGL1, TIGD2, DTNBP1,
TEX261, VEGFB, TRPM5, KCNQ1, FAT3, PCBD2, RUNX1T1, PPP1R12C, MAGI3, SMAGP, KIF27, QSER1, KRI1, CEP55, CEP104, PHKA2, NXN, KCNA4, RBFOX1, PSME4, ACYP2, CD58, SLC35E1, ALKAL2, CXCR3,
PGM3, FOXC1, YWHAZ, SAFB, REV1, STAT5B, TP53I11, DDX19B, AARS1, ANK3, PCDH1, PTGES2, ZFP36L1, COA5, BEND3, PRICKLE3, CYB5R3, CD8B, NCAM2, BAZ1B, ARC, B3GNT2, MLXIPL, LGALS12, CCDC57,
GALNS, LRRC37A3, RETREG3, AMOTL2, LMBR1L, CIAO3, SYT15B, H2BC4, ACSS1, DPAGT1, MSANTD3-TMEFF1, SNRPD2, TMBIM6, WDR38, ARHGEF39, ATP8B3, ADAMTS5, POC1A, PTPRU, SPTSSA, NCOA5, HOXA13, EVA1B, CHST14, CCDC88A,
CXCL12, NCDN, HARBI1, GPR108, DFFB, KIF2A, KCNG1, AK1, BOP1, PEX10, DOK4, MLLT1, ADGRB2, ISG15, CASKIN2, APBB1, USP39, MTUS2, STK24, EPOP, ALYREF, PPIF, COMP, G0S2, FGF19,
NAPB, CPT1A, MYOG, ARID3B, TRIM8, IDH2, ZNF438, KCNK17, LRRK1, PFKFB4, YBX2, SAMD14, IMPDH1, CHTF18, LLGL2, PEAR1, TM9SF1, NT5DC1, BTG3, GPR176, PLEKHG2, CPSF7, SDHAF2, FOXQ1, RIMS2,
DNAJC22, SCARF2, SLC5A3, CKAP5, TET3, ICA1L, CHST8, RHPN2, ANP32B, FAM162A, ADAMTSL4, LRP6, SLC19A2, SUSD3, ADAM12, SCGB1C2, EXT1, PTPN9, IPMK, AMPD3, SEPTIN6, CDKN2A, PHLPP2, ERICH1, TSR3,
USP42, MORN4, GDF11, CT45A10, ECE1, GPR39, SSX2IP, GAMT, HAGH, EIF3J, ORAI3, TIMM22, DGLUCY, ULK3, DENND4A, SCYL3, ACOT7, KCNH4, DPYSL2, PNMA2, TSC22D1, PEBP4, UBE2R2, SCML2, NPAS4,
SMARCC2, EFHD2, EGR3, NFATC2, C1QTNF6, SPI1, RANBP9, TAOK3, MIMS1, RNMT, PSMD13, SIRT3, SYPL1, FAM20C, CRAMP1, TNS1, DENND5A, PLK2, CALM2, INO80D, HFM1, DBX2, ACTL6B, SNRPB, FAM131C,
MIEN1, E2F1, ADGRG6, GFUS, RNF227, CPT1B, MCUR1, ACVR1C, RAP1GDS1, FAM241B, WAS, DNAH2, CILP2, DNMT3B, RASGRP1, DESI2, FOXK2, REL, TNS3, TLE1, TMEM170B, CADM4, TESC, ISM2, CD8B2,
ATL3, DNAH5, NEURL4, FOXL2NB, SIGIRR, SND1, KLF12, VPS26C, ORMDL1, GPR68, NLRP2B, SMIM32, UBE2L6, IL6ST, NDST2, EXD3, RHEB, AAGAB, S1PR5, IL18BP, GRINA, ATP2B4, ATP6V0C, SESTD1, ZNF428,
CACNG2, UBE2L5, BPTF, TNNI2, LRTOMT, LRRC51, OSBP, DNAJC11, TMEM200C, MAPK11, RPL7A, MED22, FBH1, BCL2L1, CPXM1, MLYCD, CEP170, MPST, SOCS6, ELMO1, ATXN7L1, POLM, TTLL1, USP9X, ZBTB17,
DOK6, TTC31, ATXN7L3, CAVIN1, SSU72, IARS2, DOT1L, CCNO, CASTOR2, B4GALT4, SRPK3, DNAJC14, CCM2, ZMYM5, SPRED2, CUX2, XKR6, PRDM16, AMH, LONRF2, TLCD3A, GDNF, ANXA8L1, SYNC, DYRK1B,
ASPDH, JOSD2, SCNN1A, MTSS1, CYBA, FRYL, FOXA1, UBE2F, SGPP1, SHROOM4, CD151, ZNF557, MBD3L3, XPC, LSM3, GOLPH3, PDE9A, PDXK, HAUS7, PKM, CD47, OXR1, FLOT2, SUN1, GPRIN2,
COX4I2, MNT, WASF1, CDC40, SLC20A2, TRIM7, BACE2, GUCY1A2, MCM7, MAP4K2, UNG, CHST10, PTGIS, TMEM120A, P4HB, ANKRD30BL, PTPRK, ASPHD1, INSM2, NRROS, PIGX, NMUR1, PLEKHD1, IRF2BP1, METAP1,
CRIP2, CLPB, KCNH1, ETNK2, DEAF1, LTV1, PLEKHH3, CEP131, LPAR3, GCNA, KLHL25, RNF228, LGALSL, RARRES2, TM9SF3, PLXNA2, GNB4, RASL11A, PSCA, IGDCC4, JMJD4, XPO1, GFPT1, RNF170, NDUFAF6,
MAPK3, FTCDNL1, CCNK, ULBP3, DCXR, NWD2, SCGB1D1, LRRC34, LRRIQ4, DICER1, SYNGAP1, HP1BP3, NBPF11, PROKR2, ENDOD1, EN1, CCSAP, RPRML, SLC45A3, VAX2, SVIP, COL1A1, SORCS2, PRR14L, CLDN23,
MIER2, SYNE1, HMX3, DYNLT3, CNRIP1, ASB6, AADAT, NRG4, TMEM266, RYR1, PRKAA1, TENM1, RAI1, SLC7A10, ADAM10, CASZ1, JPH1, OSTM1, KIAA0040, TIMM29, FRMD5, ACVR1, ABAT, PER1, XKR4,
NKX2-8, CLUL1, WNT10A, CDC34, KRTAP9-9, KRTAP9-7, TTC9, KRTAP9-2, KRTAP9-4, TMEM47, SUSD2, GRK5, CLCN7, LFNG, CENPVL2, GAA, HRURF, GOPC, RBPMS, GPT, NR4A2, ZC3H3, SETX, MATCAP2, SH3PXD2A,
RANBP1, KRTAP9-8, APCDD1L, TACR1, GGNBP2, MYO5A, CYREN, ACO2, RAB1B, RNF130, FRMD3, DTYMK, DEGS2, PRAM1, ARFGEF2, PTK7, EGR4, MYDGF, GLB1L2, RPL22, AMMECR1L, YIF1A, IDI1, WDR37, PDCD1,
CACNG7, PLPP1, COL13A1, CPT1C, KRTAP10-4, RSKR, TEX29, ARHGDIG, CHPF, FOXO3, PLEKHG4B, CRELD2, CAPRIN2, EIF4A3, PHF7, PIK3CB, SCAI, GJB6, ALX3, MRPS2, PAQR5, USP27X, PTH2, ENTPD8, DUSP15,
LIMD2, RASL11B, MAT2A, UCKL1, FBXL20, CCDC186, KLHL29, NADK2, LRRC47, CHST15, FLNA, NUDT18, SAMD5, PLEKHH1, TMEM229B, ARPC4-TTLL3, ADCY2, TPRG1L, TMEM132D, TOX, ADSS2, MOXD1, AMZ1, RIMBP3C, RIMBP3,
ENHO, TCIRG1, RBM48, TRMT2A, RAB3IP, FBXO41, EML2, TRAPPC9, RABEP1, TMEM253, RGPD6, QPRT, TNRC18, CDX1, WEE2, DENND11, SDF4, CPLX1, MMP17, MOGS, RAB25, NUDT16L1, RXRA, COPS9, PBX2,
NKX2-1, PATL1, PARP3, ABHD15, NKD1, FSTL4, MRPL38, FBXO31, DGKG, TAGLN2, ACBD4, NIPSNAP1, RAB23, PLEC, TMEM44, DIO3, CARD16, NAIF1, PRDM5, ARHGAP17, MYOD1, CAMK2N1, NSD3, CYP4V2, SLC39A7,
BEAN1, NEDD8, NEDD8-MDP1, MEGF8, SMCHD1, CHRFAM7A, ACOT12, RBM38, ASPG, DLEU7, PIM2, TUBB4A, TTC34, UNC50, SIX2, LRMDA, HYAL3, NAA80, USP49, KRTAP9-6, MFSD12, TLL2, RHOD, SYT6, ZFP14

Set: ZIC5
Link: https://ncbi.nlm.nih.gov/gene/85416
